Organism: Xenopus laevis
Source: Alliance of Genome Resources disease annotations
Evidence codes: IEA electronic annotation

Associated genes (2):
- sox18.S (SRY-box 18 S homeolog): implicated via orthology, IEA based on SOX18 (Hsa)
- sox18.L (SRY-box 18 L homeolog): implicated via orthology, IEA based on SOX18 (Hsa)

Disease: hypotrichosis-lymphedema-telangiectasia syndrome
A syndrome characterized by onset at birth or early childhood of progressive hypotrichosis, lymphedema, and telangiectasia that has material basis in homozygous or compound heterozygous mutation in the SOX18 gene on chromosome 20q13.33.
Identifier: DOID:0111361
Synonyms: HLTS
Parent terms: is a autosomal recessive disease; is a telangiectasis; is a syndrome; is a hypotrichosis; is a lymphedema
Child terms with annotated genes: hypotrichosis-lymphedema-telangiectasia-renal defect syndrome (2)
